GO term: nuclear estrogen receptor activity
Species: Mus musculus
Database: Gene Ontology annotations
Description: A nuclear receptor activity regulated by estrogen binding and modulating the transcription of specific gene sets transcribed by RNA polymerase II.
Identifier: GO:0030284
Parent terms: is a nuclear steroid receptor activity
Aspect: molecular function
Evidence codes: IBA biological aspect of ancestor; IDA direct assay; IEA electronic annotation; ISO sequence orthology

Genes annotated directly (4):
- Esr1 (estrogen receptor 1 (alpha)): enables, IEA; ISO
- Esr2 (estrogen receptor 2 (beta)): enables, IEA; ISO
- Gper1 (G protein-coupled estrogen receptor 1): enables, IDA PMID:23545157; IBA; IEA; ISO
- Pde3a (phosphodiesterase 3A, cGMP inhibited): enables, IEA; ISO
